Organism: Homo sapiens
Source: Harmonizome
Interactions between viruses and human proteins manually curated from literature

UNG (Bacteriophage PBS2)
EZR, HSPA8, PIK3R2 (Influenza A virus (strain A/Puerto Rico/8/34 H1N1))
TRAF6 (Human cytomegalovirus)
RB1 (Murine adenovirus 1)
LAMA1, TNF (Vaccinia virus)
SPINT2 (Hepatitis E virus (strain Mexico))
IFIH1 (Sendai virus (strain Fushimi))
DLG1 (Human adenovirus 9)
NFKBIA, NECTIN1 (Human herpesvirus 1)
E4F1, HDAC1 (Fowl adenovirus 1 (strain CELO / Phelps))
CD4, LCK, LYN (Saimiriine herpesvirus 2 (strain 488))
H2AC13, IKBKG, STAT3, TRAF2 (Human herpesvirus 8)
DDB1, STAT2 (Simian virus 5 (strain W3))
AMBP, SPINT2 (Hepatitis E virus (strain Burma))
PURA (JC polyomavirus)
TNFRSF14 (Human herpesvirus 1 (strain Patton))
MAPK1 (Human herpesvirus 6)
CDK6 (Saimiriine herpesvirus 2 (strain 11))
CREBBP, EP300, PPP2CA (Murine polyomavirus (strain 3))
DAXX, NFIA, RAN, TBP, TP53 (Human adenovirus 2)
RB1 (Human adenovirus 7)
DLG1, JUND (Human T-lymphotropic virus 1)
TBP (Human adenovirus 31)
PIK3R1 (Influenza A virus (strain A/Aichi/2/1968 H3N2))
CASP8 (Autographa californica nuclear polyhedrosis virus)
NCKIPSD, RAF1 (Avian sarcoma virus (strain PR2257))
ATP6V1G1, HNRNPA1, SUMO1 (Human SARS coronavirus)
PPP2CA (Rous sarcoma virus (strain Schmidt-Ruppin A))
BRD4 (Bovine papillomavirus type 2)
FYN, HCK, LYN, SRC (Human immunodeficiency virus type 1 (isolate ARV2/SF2))

Collection: Virus MINT Protein-Virus Interactions
